# neuron projection organization (GO:0106027)

Organism: Mus musculus
Source: miEAA, GO Annotations indirect mature

microRNAs (15):
- mmu-miR-344-3p
- mmu-miR-362-3p
- mmu-miR-709
- mmu-miR-329-3p
- mmu-miR-205-5p
- mmu-miR-1192
- mmu-miR-467f
- mmu-miR-466m-3p
- mmu-miR-466f-3p
- mmu-miR-466o-3p
- mmu-miR-669c-3p
- mmu-miR-155-5p
- mmu-miR-669f-3p
- mmu-miR-466q
- mmu-miR-495-3p
